vitamin K biosynthetic process
Rattus norvegicus, Gene Ontology annotations

The chemical reactions and pathways resulting in the formation of any of the forms of vitamin K, quinone-derived vitamins which are involved in the synthesis of blood-clotting factors in mammals.

Identifier: GO:0042371
Synonyms: vitamin K anabolism; vitamin K biosynthesis; vitamin K formation; vitamin K synthesis
Parent terms: is a ketone biosynthetic process; is a fat-soluble vitamin biosynthetic process; is a vitamin K metabolic process
Aspect: biological process
Evidence codes: IBA biological aspect of ancestor; IEA electronic annotation; ISO sequence orthology; ISS sequence or structural similarity

Genes annotated directly (1):
- Ubiad1 (UbiA prenyltransferase domain containing 1): involved in, ISS; IBA; IEA; ISO
